Basement membrane
Homo sapiens, Enrichr library Jensen COMPARTMENTS

Set type: proteins located in a subcellular compartment
Resource: http://compartments.jensenlab.org/

Genes (91):
ANXA2, LAMC1, CD151, LAMA4, LAMA3, MEGF9, HSPG2, SMOC1, EGFLAM, CASK, PTN, USH2A, HMCN1, ANG, ACHE, FBLN1, RELL2, MATN2, LAMC3, VTN, FREM2, VWC2, LAMB2, AMTN, THBS2,
TINAG, NID1, AGRN, COL7A1, TGFBI, COL8A1, SERPINF1, NPNT, FBN1, TIMP3, COL4A5, CCDC80, FGF9, COL8A2, LAMB3, ADAMTS1, LAMC2, FREM3, COL17A1, COL15A1, NID2, LAMB4, COLQ, COL4A1, CST3,
COL4A6, EFNA5, APLP1, VWA2, TIMP1, FRAS1, SMOC2, SMC3, COL4A4, COL28A1, P3H2, TNC, LAMA5, LAMA1, SPARC, COL2A1, SPN, ENTPD2, COL5A1, COL18A1, LAD1, LOXL1, EGFL6, NTN4, DLG1,
FREM1, COL4A3, VWA1, COL4A2, LOXL2, EFEMP2, ITGA6, FN1, ERBIN, NTN1, DAG1, LAMA2, LAMB1, MMRN2, THBS4, DST
